Organism: Mus musculus
Source: miEAA, miRTarBase mature

microRNAs (5):
- mmu-miR-686
- mmu-miR-338-5p
- mmu-miR-450b-5p
- mmu-miR-129-5p
- mmu-miR-677-5p

microRNA set: Ctdspl2
